# Utp6 (UTP6 small subunit processome component)

Organism: Mus musculus
Source: TransmiR v3, ChIP-seq

Level 1: binding at a predicted promoter (2):
mmu-mir-101c, mmu-mir-6546

Level 2: binding at a promoter supported by high-throughput data (1):
- mmu-mir-6898
